Set: establishment or maintenance of epithelial cell apical/basal polarity (GO:0045197)
Species: Caenorhabditis elegans
Database: WormEnrichr library Coexpression Predicted GO Biological Process 2018
Set type: genes predicted for the term from their co-expression with genes already linked to it

Genes (200):
aat-3, acy-3, aex-3, afd-1, ajm-1, alg-1, apa-2, apl-1, atf-2, atgp-1, B0198.3, bicd-1, blmp-1, C14B9.2, C24A8.6, cam-1, cbp-1, cdh-3, cdh-4, ced-11, ceh-20, cfi-1, chd-3, clec-78, cnt-2,
coh-1, col-121, col-76, col-99, crb-1, cst-2, daf-1, daf-19, daf-8, ddr-1, deb-1, dep-1, dgn-1, dlg-1, dpy-17, dpy-22, dpy-23, dpy-27, dre-1, dsh-1, dys-1, ebax-1, eef-1A.2, efn-4, egl-10,
egl-19, egl-27, egl-30, egl-44, egl-46, elks-1, emb-9, epi-1, eps-8, etr-1, exc-7, F14B4.1, F26A10.2, F43B10.1, F47G4.4, fmi-1, frm-2, ftt-2, gap-2, gbf-1, gck-4, gei-4, gex-2, gid-2, gpb-1,
grdn-1, grh-1, hbl-1, hda-4, hif-1, hlb-1, hmr-1, hsp-3, hst-3.2, ina-1, jac-1, jmjd-3.1, kal-1, kin-20, klc-2, kpc-1, lam-1, lam-2, ldb-1, let-2, let-268, let-4, let-526, let-805, lgl-1,
lin-10, lin-14, lin-17, lin-59, lit-1, lrk-1, lrp-2, mab-20, madd-2, magi-1, mel-11, mig-10, mig-15, mig-6, mrp-1, myrf-2, nab-1, nid-1, nsy-1, nsy-4, pac-1, par-1, pdi-2, pha-4, piki-1,
plx-1, plx-2, pop-1, pqn-80, pros-1, pry-1, ptp-3, ptrn-1, pxn-2, R09E10.5, rbc-1, rgl-1, rho-1, rpm-1, sam-10, sax-3, sca-1, sdn-1, sdpn-1, sec-16A.2, sel-2, set-16, sfa-1, shn-1, sid-3,
slo-1, sma-1, sma-9, snf-1, spat-3, spc-1, sqt-3, src-1, ssl-1, sup-26, sup-37, syd-2, syg-1, syg-2, T04B8.5, ten-1, tln-1, toca-1, tol-1, tsp-14, ttx-1, tub-2, unc-112, unc-116, unc-16,
unc-33, unc-34, unc-40, unc-44, unc-5, unc-51, unc-52, unc-53, unc-68, unc-70, unc-73, unc-83, unc-84, vab-1, vab-10, vab-19, vab-3, ver-3, vps-50, wnk-1, Y56A3A.2, zag-1, zfh-2, zfp-1, zoo-1
